Organism: Homo sapiens
Source: Enrichr library Jensen COMPARTMENTS
Set type: proteins located in a subcellular compartment
Resource: http://compartments.jensenlab.org/

Genes (61):
AEN ALG12 ALG3 ATP2B3 BHLHE23 BSG CAV2 CCNC CCNF CCNG1 CHRM1 CPNE8 CRYAB CTSA DCK DDIT4L DPM1 EIF5B ERCC5 FANCG FBLN1 GADD45G GDF15 GPX1 GSTP1
HMBS ID2 LCMT2 LEMD3 MANBA MBP MGAT4C MPDU1 MPI NEUROD1 NINJ1 PAX6 PGM2L1 PHLDA3 PMM1 PMM2 PNMA2 POTEF PTF1A RABL2A RCAN1 RPS27A RPS4X SATB2 SCGB1D4
SDHA SP7 SRSF4 TAF9 TAL1 TF TSHZ2 TUBB4B UBA52 UBB ZBED4

Gene list: Intramolecular phosphotransferase complex
